Organism: Mus musculus
Source: CellMarker 2.0
Tissue: Colon
Condition: Colon Cancer

Marker genes (9):
- Spc24 (SPC24, NDC80 kinetochore complex component, homolog (S. cerevisiae)): experiment (PMID 34417435)
- Brca1 (breast cancer 1, early onset): experiment (PMID 34417435)
- Rrm2 (ribonucleotide reductase M2): experiment (PMID 34417435)
- Neil3 (nei like 3 (E. coli)): experiment (PMID 34417435)
- Clspn (claspin): experiment (PMID 34417435)
- Hist1H2Ap: experiment (PMID 34417435)
- Pclaf (PCNA clamp associated factor): experiment (PMID 34417435)
- Cdc6 (cell division cycle 6): experiment (PMID 34417435)
- Esco2 (establishment of sister chromatid cohesion N-acetyltransferase 2): experiment (PMID 34417435)

Cell type: Proliferating T cell, Colon, Colon Cancer
Papers: BCL9 regulates CD226 and CD96 checkpoints in CD8 T cells to improve PD-1 response in cancer +. Signal transduction and targeted therapy 2021 (PMID 34417435)
